# asparagine-tRNA ligase activity

Organism: Drosophila melanogaster
Source: Gene Ontology annotations
Aspect: molecular function
Evidence codes: IBA biological aspect of ancestor; IEA electronic annotation; ISS sequence or structural similarity; TAS traceable author statement

Catalysis of the reaction: L-asparagine + ATP + tRNA(Asn) = AMP + Asn-tRNA(Asn) + diphosphate + 2 H+.

Genes annotated directly (2):
- AsnRS (Asparaginyl-tRNA synthetase): enables, TAS PMID:26761199; IEA; IBA
- AsnRS-m (Asparaginyl-tRNA synthetase, mitochondrial): enables, TAS PMID:26761199; IEA; ISS; IBA

Identifier: GO:0004816
Synonyms: asparaginyl-tRNA synthetase activity
Parent terms: is a aminoacyl-tRNA ligase activity
